# hepatic venoocclusive disease with immunodeficiency

Organism: Xenopus laevis
Source: Alliance of Genome Resources disease annotations
Evidence codes: IEA electronic annotation

A syndrome characterized by severe hypogammaglobulinemia, combined T and B cell immunodeficiency, absent lymph node germinal centers, absent tissue plasma cells, hepatic vascular occlusion, and fibrosis that has material basis in homozygous or compound heterozygous mutation in the SP110 gene on chromosome 2q37.1.

Associated genes (1):
- sp110.L (SP110 nuclear body protein L homeolog): implicated via orthology, IEA based on SP110 (Hsa)

Identifier: DOID:0112254
Synonyms: Familial Veno-Occlusive Disease with Immunodeficiency; hepatic veno-occlusive disease-immunodeficiency syndrome; Hepatic Veno-Occlusive Disease with Immunodeficiency; Veno-Occlusive Disease and Immunodeficiency Syndrome; VODI
Parent terms: is a autosomal recessive disease; is a hepatic veno-occlusive disease; is a primary immunodeficiency disease
